Organism: Homo sapiens
Source: Harmonizome dataset HMDB Metabolites of Enzymes
Set type: metabolite
Association: protein-metabolite associations by manual literature curation
Measurement: association by literature curation

Genes (34):
P4HB, PNPLA4, CD36, LIPA, CES1, LIPE, PNLIPRP2, PNPLA3, LIPG, CETP, SLC27A1, LIPC, PLB1, MOGAT1, APOA4, APOE, PNLIPRP1, APOA1, APOB, CPT1B, MTTP, PNLIP, MOGAT3, LPL, DGAT1,
APOC3, APOA5, LIPF, DGAT2, MOGAT2, CEL, CPT1A, CPT2, MGLL

Gene set: TG(24:1(15Z)/24:0/20:4(8Z,11Z,14Z,17Z))
Link: http://www.hmdb.ca/metabolites/HMDB52024
